Gene set: uv protection
Species: Homo sapiens
Database: Harmonizome dataset GO Biological Process Annotations 2015
Description: Any process in which an organism or cell protects itself from ultraviolet radiation (UV), which may also result in resistance to repeated exposure to UV. (Gene Ontology, GO_0009650)
Link: http://amigo.geneontology.org/amigo/term/GO:0009650
Set type: biological process

Genes (12):
CAT, ERCC1, ERCC2, ERCC3, ERCC4, ERCC5, FEN1, GPX1, MC1R, MFAP4, SCARA3, SDF4
